PRPF4B (pre-mRNA processing factor kinase PRP4K)
Homo sapiens, KEA3, HIPPIE library

Content: binding partners from HIPPIE

Interacting proteins (75):
AKAP5, ARRB1, ARRB2, CD2BP2, CDC5L, CHD4, CLK1, CLK2, DDX23, DDX41, EFTUD2, EIF4A3, EPB41L3, ESR1, ESR2, FAN1, H1-5, H1-6, H2AC25, HSP90AA1, HSPB3, KIF1C, KLF13, LUC7L, LUC7L2,
MAGOH, MAPK12, MED19, MOK, NCBP2, NEDD8, NEK4, NIFK, NTRK1, NUDT21, OBSL1, P4HB, PARD3B, PNN, POLR3F, PRKCD, PRP4K, PRPF31, PRPF4, PRPF6, RBM34, RNF4, RNPS1, RPL14, RPL5,
RPS11, RPS14, RRP1B, SART1, SEM1, SIRT7, SNRNP200, SNRNP40, SNRPB, SNRPD1, SNRPF, SRPK2, SRPK3, SRRM2, SRSF1, SUMO1, SUMO2, SUMO3, SUPT16H, USP39, XPO1, YWHAG, ZC3H18, ZNF2, ZRANB2
